# PMC3493483-ppat.1003002.s009.pdf-23-NR2F2 NR2F2

Organism: Homo sapiens
Source: Enrichr library Rummagene transcription factors
Set type: gene sets mined from supplementary tables of open-access papers
Resource: https://rummagene.com/

Genes (65):
HMGN5, NABP1, NR4A1, NR4A2, NRARP, NRAS, NRCAM, NRG1, NRIP1, NRP1, NRXN1, NRXN3, NSDHL, NSUN6, NT5C2, NTF3, NTM, NTNG1, NTRK2, NTRK3, NUAK1, NUAK2, NUCKS1, NUDCD1, NUFIP2,
NUMB, NUP155, NUP160, NUP205, NUPR1, NVL, NXN, NXNL2, OAS1, OCRL, ODF2L, OGG1, OGN, OLFML2B, OLFML3, OPLAH, OPN4, OPRM1, ORC4, OSBPL11, OSBPL3, OSMR, OTOF, OTOR, OTOS,
OTUB1, OXR1, P2RX7, P2RY1, P2RY13, P2RY2, P2RY6, PACSIN3, PADI2, PADI4, PAG1, PAK2, PAK3, PAK4, PAM

Study: PMC3493483
